Organism: Homo sapiens
Source: Harmonizome dataset TargetScan Predicted Conserved microRNA Targets
Set type: microRNA
Association: target gene-microRNA associations predicted using conserved miRNA seed sequences
Measurement: association by computational motif search

Genes (204):
CTNNA2, APOL5, CA13, CBX7, SMARCA2, SP2, EIF4A1, PGGT1B, TDP2, SLC16A1, KRT80, SLITRK4, IREB2, VMA22, RPL36A, CHODL, SFMBT2, DPYSL5, RBMXL2, XPO7, DTL, PPP4R3B, EYA4, SHISA9, SEC24A,
KMT2D, NLN, POLD3, CLIC2, MRPL19, HP1BP3, MCM10, STX16, IFFO2, TNFSF15, PDLIM3, CDAN1, FOSB, PDE4A, BIVM, MYSM1, LRRC55, LHX1, DOK6, AAGAB, CAMK2G, CCDC59, VAMP4, SETBP1, CDH8,
USP31, BCORL1, ACP3, AKAP12, NEURL1B, STEEP1, PRDM15, SIX4, RCAN2, ANTXR1, MARK2, IGFBP5, MORF4L2, KBTBD8, CHST10, PCP4L1, LRIG1, SLC7A6, PPARGC1B, ATG13, NECAB3, L1CAM, OST4, MIER3, RC3H1,
SYN3, PRICKLE2, NIBAN1, ZNF331, LPIN1, LRTM2, DCP2, SRP68, CMIP, RAB3IP, FARP1, NAALADL2, RNGTT, GRID1, NFIB, TRAPPC3, MYBBP1A, STAM, TENM2, RNF180, AFAP1, SHF, GATAD2B, CEP68, SRSF1,
ZNF608, SALL3, THBD, ZBTB44, VSIG10, MYCBP, HTRA1, MEGF11, PEX13, DENND5B, FOXP2, EGLN1, BEAN1, GRM5, ZNF618, PMEPA1, WWC3, SCN2B, RALGAPB, TSPAN18, CRY2, NEUROD2, HAPSTR1, CCND3, ADGRL2,
AMOTL2, MBNL1, SCRN3, ZDHHC16, NOX4, E2F3, SNHG28, TMOD1, NFAM1, EPC2, PLCG1, USP46, LGALS8, ATAD2B, JPH4, NEDD4L, PHF14, PTPRJ, MTDH, SLA2, ILF3, RORA, SMAD4, ZC3H12C, GPR85,
ZFP62, MBLAC2, PTPN11, SLC24A2, SYNPO2, KCNH8, NXPH3, PCYOX1, CDKL2, RTL9, HM13, SLC7A1, SZRD1, FBXO32, MCC, PDAP1, RIMKLB, RFLNB, CLCN6, SPAST, GK5, CNTD1, DCC, XRRA1, TLCD2,
GATAD1, CHST3, FBXL20, GNB4, RAB39B, ARHGAP26, RYBP, DNAL1, CCDC50, PCDH11Y, KCNN3, ARRB1, NECAB1, AFF1, PLEKHM3, ST8SIA1, LARP1, SPRY3, LIN28A, EFR3B, IGF2BP2, BCAT1, CBX5, SORL1, TRAF3,
DDX6, PURB, SNX1, EPB41L5

Gene list: hsa-miR-3152-5p
Link: http://www.targetscan.org/cgi-bin/targetscan/vert_70/targetscan.cgi?mirg=hsa-miR-3152-5p
